Phenotype: abnormal frontal plane axis
Species: Mus musculus
Database: Mouse Genome Informatics, Mammalian Phenotype annotations of single-gene genotypes
Description: any anomaly found in the sum of all electrical currents in the heart during systole
Identifier: MP:0004072
Synonyms: abnormal electrical axis of the heart
Parent terms: is a abnormal impulse conducting system conduction

Genes whose perturbation gives this phenotype (2):
- Gja5 (gap junction protein, alpha 5): Gja5<tm1Paul>/Gja5<tm1Paul> PMID:9501069
- Hopx (HOP homeobox): Hopx<tm1.1Joe>/Hopx<tm1.1Joe> PMID:15790958
